GO term: positive regulation of fatty acid oxidation
Species: Homo sapiens
Database: Gene Ontology annotations
Description: Any process that activates or increases the frequency, rate or extent of fatty acid oxidation.
Identifier: GO:0046321
Synonyms: up regulation of fatty acid oxidation; up-regulation of fatty acid oxidation; upregulation of fatty acid oxidation
Parent terms: is a positive regulation of fatty acid metabolic process; is a regulation of fatty acid oxidation
Regulates: positively regulates fatty acid oxidation
Child terms with annotated genes: positive regulation of fatty acid beta-oxidation (10)
Aspect: biological process
Evidence codes: IBA biological aspect of ancestor; IDA direct assay; IEA electronic annotation; IMP mutant phenotype; ISS sequence or structural similarity; TAS traceable author statement

Genes annotated directly (6):
- GDF15 (growth differentiation factor 15): involved in, IEA
- MLYCD (malonyl-CoA decarboxylase): involved in, IMP (has input hexadecanoic acid) PMID:18314420; IEA
- KLHL25 (kelch like family member 25): involved in, IDA (part of positive regulation of CD4-positive, CD25-positive, alpha-beta regulatory T cell differentiation) PMID:34491895; ISS; IBA; IEA
- PPARA (peroxisome proliferator activated receptor alpha): involved in, ISS; IEA
- PPARD (peroxisome proliferator activated receptor delta): involved in, IEA
- PPARGC1A (PPARG coactivator 1 alpha): involved in, TAS PMID:12588810

Further genes annotated to more specific terms (9):
- MTLN (mitoregulin)
- PLIN5 (perilipin 5)
- ABCD1 (ATP binding cassette subfamily D member 1)
- IRS1 (insulin receptor substrate 1)
- CPT1A (carnitine palmitoyltransferase 1A)
- IRS2 (insulin receptor substrate 2)
- AKT2 (AKT serine/threonine kinase 2)
- TWIST1 (twist family bHLH transcription factor 1)
- ABCD2 (ATP binding cassette subfamily D member 2)
